Organism: Saccharomyces cerevisiae S288C
Source: Gene Ontology annotations
Aspect: molecular function
Evidence codes: IBA biological aspect of ancestor; IDA direct assay; IMP mutant phenotype; IPI physical interaction; ISO sequence orthology

Genes annotated directly (3):
- MPC1: enables, IMP PMID:22628554; IMP PMID:22628558; IDA PMID:25672363; IBA
- MPC2 (mitochondrial pyruvate carrier): enables, IPI with MPC1 PMID:22628558; IDA PMID:25672363; IBA
- MPC3 (mitochondrial pyruvate carrier): enables, IMP PMID:22628554; IDA PMID:25672363; IBA; ISO PMID:22628554

Complexes and other annotated entities (2):
- Mitochondrial pyruvate carrier, fermentative isoform: enables, IDA PMID:25672363
- Mitochondrial pyruvate carrier, respiratory isoform: enables, IDA PMID:25672363

GO term: pyruvate transmembrane transporter activity
Enables the transfer of pyruvate, 2-oxopropanoate, from one side of a membrane to the other.
Identifier: GO:0050833
Parent terms: is a monocarboxylic acid transmembrane transporter activity
